# Infantile Liver Failure Syndrome 3

Organism: Rattus norvegicus
Source: Rat Genome Database disease ontology annotations
Evidence codes: ISO sequence orthology

Genes annotated directly (1):
- Rint1 (RAD50 interactor 1): ISO from OMIM; ISO from ClinVar PMID:25741868

Identifier: DOID:9008663
Synonyms: ILFS3; RINT1-RELATED CONDITION
Parent terms: is a infantile liver failure syndrome
